# MP_SMALL_TAIL_BUD

Organism: Mus musculus
Source: MSigDB 2026.2.Mm, Mammalian Phenotype Ontology

decreased size or area of the primordial region of the embryo that arises to form the tail of the adult

Members (7):
- Brwd3 (bromodomain and WD repeat domain containing 3)
- Mthfd1 (methylenetetrahydrofolate dehydrogenase (NADP+ dependent), methenyltetrahydrofolate cyclohydrolase, formyltetrahydrofolate synthase)
- Trp63 (transformation related protein 63)
- Ror2 (receptor tyrosine kinase-like orphan receptor 2)
- Lrp6 (low density lipoprotein receptor-related protein 6)
- Tmed2 (transmembrane p24 trafficking protein 2)
- Axin1 (axin 1)

Exact source: MP:0012062
